PMC4992865-srep31603-s5.xls-CD8 15b-CDK1 CDK1
Homo sapiens, Enrichr library Rummagene kinases

Study: PMC4992865
Set type: gene sets mined from supplementary tables of open-access papers
Resource: https://rummagene.com/

Genes (26):
CASP7 CASP9 CDCA8 CDK1 CDKN1A CDKN3 CKS2 CNOT7 DIABLO ERCC2 FANCC FANCD2 GADD45B GZMB GZMH H2AX HSPA1A HTT INCENP MDC1 MZB1 NBN PITPNM1 PLK1 TLE1
TOB1
